Organism: Homo sapiens
Source: PTMsigDB
Category: kinase substrate sites curated by PhosphoSitePlus

Substrates and sites (4):
- ABL1 (ABL proto-oncogene 1, non-receptor tyrosine kinase): T735
- PTPN1 (protein tyrosine phosphatase non-receptor type 1): S243; S50; S242
- RBM17 (RNA binding motif protein 17): S222; S288; S204; S62; S202; S266; S291; S48
- SNRNP70 (small nuclear ribonucleoprotein U1 subunit 70): S226

Kinase: CLK1 (CDC like kinase 1)
